Gene list: PMC7080318 F7
Species: Homo sapiens
Database: Enrichr library PFOCR Pathways 2023
Study: PMC7080318
Set type: genes read from a pathway figure of a published paper
Resource: https://pfocr.wikipathways.org/

Genes (10):
ATR, ATRIP, BLM, FANCD2, FANCI, HUS1, PCNA, RAD1, RFWD3, WRN
